Organism: Mus musculus
Source: Enrichr library MGI Mammalian Phenotype Level 4 2024
Set type: genes associated with a phenotype
Resource: http://www.informatics.jax.org/

Genes (11):
- Apc2 (APC regulator of WNT signaling pathway 2)
- Bicd2 (BICD cargo adaptor 2)
- Bmi1 (Bmi1 proto-oncogene, polycomb ring finger)
- Dab1 (disabled 1)
- Edaradd (EDAR associated via death domain)
- Gpr37l1 (G protein-coupled receptor 37-like 1)
- Marveld1 (MARVEL (membrane-associating) domain containing 1)
- Pomk (protein-O-mannose kinase)
- Rora (RAR-related orphan receptor alpha)
- Rpl27a (ribosomal protein L27A)
- Unc5c (unc-5 netrin receptor C)

Gene set: Abnormal Cerebellar Layer Morphology MP:0009956
